PINOSYLVIN METHYL ETHER
Homo sapiens, Probes & Drugs

Targets (14):
- ALDH1A1 (aldehyde dehydrogenase 1 family member A1): biochemical pActivity 4.4
- CYP3A4 (cytochrome P450 family 3 subfamily A member 4): biochemical pActivity 4.5
- HPGD (15-hydroxyprostaglandin dehydrogenase): biochemical pActivity 4.55
- HSD17B10 (hydroxysteroid 17-beta dehydrogenase 10): biochemical pActivity 4.7
- KDM4E (lysine demethylase 4E): biochemical pActivity 4.6
- KMT2A (lysine methyltransferase 2A): biochemical pActivity 4.85
- MAPT (microtubule associated protein tau): biochemical pActivity 4.62
- MEN1 (menin 1): biochemical pActivity 4.85
- RORC (RAR related orphan receptor C): biochemical pActivity 4.45
- SMN1 (survival of motor neuron 1, telomeric): biochemical pActivity 4.6
- TP53 (tumor protein p53): biochemical pActivity 5.05
- TRPA1 (transient receptor potential cation channel subfamily A member 1): cellular pActivity 5.31
- TRPV1 (transient receptor potential cation channel subfamily V member 1): biochemical pActivity 4.52; cellular pActivity 4.72
- USP2 (ubiquitin specific peptidase 2): biochemical pActivity 4.6
